# Usher syndrome type 3A

Organism: Xenopus tropicalis
Source: Alliance of Genome Resources disease annotations
Evidence codes: IEA electronic annotation

An Usher syndrome type 3 that has material basis in homozygous or compound heterozygous mutation in the CLRN1 gene on chromosome 3q25.

Associated genes (1):
- clrn1 (clarin 1): implicated via orthology, IEA based on CLRN1 (Hsa), Clrn1 (Mmu), clrn1 (Dre)

Identifier: DOID:0110841
Synonyms: USH3A; Usher syndrome type IIIA
Parent terms: is a Usher syndrome type 3
